Organism: Homo sapiens
Source: DSigDB
Evidence: approved drug, PubChem bioassay activity

Targets (1):
- ABCB1 (ATP binding cassette subfamily B member 1)

Compound: Cloxacillin sodium salt
